Gene list: Light chain deposition disease
Species: Homo sapiens
Database: Enrichr library Rare Diseases GeneRIF ARCHS4 Predictions
Set type: genes associated with a disease
Resource: https://www.ncbi.nlm.nih.gov/gene/about-generif

Genes (200):
SOCS3, EHBP1L1, STAB1, TRIM25, CSF1R, C1QB, LAMP1, ELF4, MINK1, NPL, ZSWIM8, TNS3, CHMP4B, ISY1-RAB43, PIM3, EMILIN2, TNFRSF1B, TICAM1, GRAMD4, ZNF710, HELZ2, PACSIN2, SEC61A1, KHNYN, RALGDS,
CTSH, MGAT1, CAPZB, SUN2, NFE2L1, TPCN1, OS9, TOM1, MMP19, MVP, GRAMD1A, SIGLEC1, SBNO2, DPP7, GPR84, RIPK1, ABCD1, TCIRG1, RAPGEF1, GAK, EPHX1, BCL3, PLAUR, RAB20, ARHGAP31,
TMEM127, PLXND1, SLAMF7, IFI30, RXRA, FOSL2, DNM2, MOB3C, CD68, C1QC, SRC, INF2, PDXK, CD4, METRNL, NUCB1, PARP10, PLEKHO2, CD81, FLII, PPP1R12C, PPP1R9B, CERS2, CTSL, TLN1,
H6PD, TMBIM1, RELB, SQOR, CREG1, CD14, DHX58, ICAM1, PFKFB3, SMG5, PPARD, TYMP, OGFR, PRKACA, SLC15A3, ZC3H12A, CTDSP1, CLPTM1, CORO1B, IL13RA1, ARHGEF10L, TBC1D9B, TMEM63B, CXCL16, SIRPA,
RAB5C, C1QA, GNS, HLA-A, LRP10, CLCN7, AP1B1, MAPKAPK2, EHD1, ARHGEF11, CTSB, TAOK2, SDF4, OGDH, FCGRT, AGPAT3, NFKB2, ATXN7L3, ABR, ZDHHC5, GRN, ACP2, FURIN, RNF19B, PIK3R5,
CTSA, RUSF1, PLEKHM2, ARAP1, CAPNS1, NACC2, UNC93B1, GM2A, LILRB2, GRINA, IL1RN, CEBPD, NINJ1, DNAJC5, CTSZ, SUPT6H, CENPB, SQSTM1, MAP3K11, TFE3, FBRS, ACSL1, SPSB1, ARHGEF2, CYP27A1,
USF2, RAB35, APH1A, TGOLN2, GAA, TBC1D2B, SEPTIN9, ANAPC2, ARL8A, UPF1, EML3, CTSD, SLC38A10, NAGLU, PSAP, AMPD3, RAB7B, MYO9B, SLC39A7, NECTIN2, CD163, PLXNB2, GNB2, RAB1B, CCR5,
CDC42BPB, KLF13, TNFRSF14, CEBPB, TNIP1, PNPLA6, ACADVL, TMEM259, TPP1, TAP1, MAN2B1, RASSF4, TNFAIP2, MOGS, LILRB4, IGF2R, PTPN1, SPHK1, ANXA11, SBF1, HEXB, GNAI2, WDR81, SLCO2B1, INPPL1
